Organism: Caenorhabditis elegans
Source: WormEnrichr library GO Biological Process AutoRIF
Set type: genes linked to the term through PubMed papers that mention both

Genes (199):
odr-3, sem-5, lmp-2, cdc-42, ego-1, ace-1, daf-2, pgrn-1, nlg-1, ain-1, mgl-2, lgg-1, pld-1, daf-22, brap-2, ain-2, ets-4, chup-1, misc-1, nrx-1, sta-1, eat-3, mev-1, brc-1, mlt-3,
mtl-1, C34F6.1, let-363, ifg-1, sir-2.1, nlp-3, hbl-1, akt-1, nrde-2, wee-1.3, sfa-1, hpl-2, clec-160, pash-1, rrf-1, smo-1, flcn-1, fbf-2, mlt-2, eel-1, egl-45, sqst-1, daf-1, sid-3, nrde-4,
epg-7, daf-15, rde-4, slc-25A37, rme-4, lin-32, dpy-18, dnj-11, dpy-28, sid-1, cyd-1, nrde-1, drh-1, lin-40, him-6, ifb-1, rab-5, nep-4, sek-1, nhr-25, sod-3, pmk-1, agef-1, comt-4, dnj-19,
set-16, npr-12, rpt-6, lin-41, ced-2, pgp-4, kin-10, sma-1, unc-22, eri-1, nekl-3, inx-1, nsy-1, phy-2, mlt-7, ins-18, cul-2, fzo-1, cdk-1, rpm-1, rnst-2, act-4, daao-1, ced-10, nekl-2,
glh-1, htp-3, hlh-30, mab-3, ubxn-3, pas-4, morc-1, fath-1, R148.3, ins-23, aak-2, unc-70, age-1, jun-1, atf-7, mdt-15, drh-3, ace-2, flp-21, wago-4, ced-5, xpf-1, cnc-2, erm-1, dkf-1,
emb-4, rrf-3, glr-1, Y39G8C.2, set-1, dbl-1, tax-2, wapl-1, glod-4, unc-3, elt-2, mlt-4, nud-2, elt-3, ufd-1, isp-1, ctl-3, ced-1, ekl-1, hrde-1, grh-1, nlp-30, lpr-5, sdz-24, alkb-8,
let-711, cyb-3, sna-2, daf-11, daf-16, impt-1, mab-10, pgp-12, set-2, tbc-16, Y94H6A.7, cyl-1, hsp-16.2, cdc-25.2, bli-1, prde-1, hpl-1, tbc-10, lig-4, sec-8, mrp-1, skn-1, ace-3, hmp-2, gcn-2,
act-5, flp-2, spc-1, pkc-3, dmd-3, sna-1, nrde-3, nlp-12, wts-1, dpy-7, rab-35, mpk-1, ins-7, him-3, mut-16, F46C5.9, tax-4, lrr-1, dhcr-24, bed-3, pyr-1, dop-3, pdr-1, goa-1

Gene list: posttranscriptional gene silencing by RNA (GO:0035194)
